# PPM1D

Organism: Homo sapiens
Source: miEAA, NPInter mature

microRNAs (111):
- hsa-miR-140-3p
- hsa-miR-181d-5p
- hsa-miR-133a-3p
- hsa-miR-377-3p
- hsa-miR-488-3p
- hsa-miR-548i
- hsa-miR-29c-3p
- hsa-miR-219a-1-3p
- hsa-miR-15a-3p
- hsa-miR-2110
- hsa-miR-1267
- hsa-miR-500a-3p
- hsa-miR-103a-2-5p
- hsa-miR-619-3p
- hsa-miR-559
- hsa-miR-497-3p
- hsa-miR-329-3p
- hsa-miR-577
- hsa-miR-29b-2-5p
- hsa-miR-320a-3p
- hsa-miR-576-3p
- hsa-miR-466
- hsa-miR-362-3p
- hsa-miR-503-5p
- hsa-miR-143-3p
- hsa-miR-452-3p
- hsa-miR-548g-3p
- hsa-miR-422a
- hsa-miR-3150a-3p
- hsa-miR-2052
- hsa-miR-767-3p
- hsa-miR-374b-3p
- hsa-miR-548o-3p
- hsa-miR-381-3p
- hsa-miR-548c-3p
- hsa-miR-548f-3p
- hsa-miR-548a-3p
- hsa-miR-130a-3p
- hsa-miR-548j-5p
- hsa-miR-548e-3p
- hsa-miR-320b
- hsa-miR-3065-3p
- hsa-miR-660-5p
- hsa-miR-526b-3p
- hsa-miR-144-3p
- hsa-miR-195-3p
- hsa-miR-147a
- hsa-miR-3144-3p
- hsa-miR-491-3p
- hsa-miR-1283
- hsa-miR-99a-3p
- hsa-miR-340-3p
- hsa-miR-4279
- hsa-miR-548h-5p
- hsa-miR-621
- hsa-miR-675-3p
- hsa-miR-300
- hsa-miR-548w
- hsa-miR-500b-5p
- hsa-miR-548b-3p
- hsa-miR-297
- hsa-miR-3121-3p
- hsa-miR-320d
- hsa-miR-133b
- hsa-miR-570-3p
- hsa-miR-3187-3p
- hsa-miR-4329
- hsa-miR-3122
- hsa-miR-1294
- hsa-miR-548x-3p
- hsa-miR-1252-5p
- hsa-miR-548a-5p
- hsa-miR-15b-3p
- hsa-miR-32-3p
- hsa-miR-100-3p
- hsa-miR-3149
- hsa-miR-409-3p
- hsa-miR-6838-5p
- hsa-miR-146a-3p
- hsa-miR-23b-3p
- hsa-miR-624-3p
- hsa-miR-1323
- hsa-miR-23c
- hsa-miR-646
- hsa-miR-493-3p
- hsa-miR-3202
- hsa-miR-4251
- hsa-miR-323b-3p
- hsa-miR-551b-3p
- hsa-miR-221-3p
- hsa-miR-532-3p
- hsa-miR-320c
- hsa-miR-3174
- hsa-miR-539-5p
- hsa-miR-548d-3p
- hsa-miR-4259
- hsa-miR-3147
- hsa-miR-16-1-3p
- hsa-miR-424-3p
- hsa-miR-1183
- hsa-miR-4271
- hsa-miR-23a-3p
- hsa-miR-431-3p
- hsa-miR-99b-3p
- hsa-miR-410-3p
- hsa-miR-3163
- hsa-miR-203a-3p
- hsa-miR-3175
- hsa-miR-92a-1-5p
- hsa-miR-516a-3p
- hsa-miR-29a-3p
